Organism: Homo sapiens
Source: Harmonizome dataset GeneSigDB Published Gene Signatures
Set type: PubMedID
Association: gene-PubMedID associations by PubMedID of publication reporting gene signature
Measurement: association by data aggregation

Genes (303):
ABCG1, ABI1, ACP2, ACTN1, ACY1, AIM2, ALOX5AP, AMY1C, ANKRD12, ANXA2, AP3B1, ARMCX6, ATP6V1E1, BARD1, BCAT2, BLM, BLMH, BLVRA, BRCA1, BST2, CACNA2D2, CALCOCO2, CAMSAP2, CAPN2, CASP1,
CASP10, CBX7, CCL2, CCL20, CCL3L1, CCL4L2, CCR1, CCRL2, CD164, CD200, CD48, CD86, CENPA, CERS6, CFLAR, CHAF1A, CHTOP, CNBP, COQ8A, CPEB3, CREM, CRYBG1, CTDP1, CTSL, CXCL10,
CXCL8, CXCR5, CYP1B1, CYP2D6, CYRIA, DBP, DEGS1, DHCR7, DHRS3, DISC1, DNAJA1, DNAJC13, DTX4, DUSP4, DYNLT1, EIF2AK2, EIF5, ELF4, ENDOD1, ENOX2, ERCC2, ESPL1, EZH2, FADS1, FCHSD2,
FEN1, FGL2, FGR, FOS, GBP1, GFI1, GGPS1, GNG5, GPR107, GRAMD4, H2AC19, H2AC6, HADH, HCAR3, HINFP, HLCS, ID3, IDO1, IER3, IFI30, IFI35, IFI44, IFI44L, IFI6, IFIT1,
IFIT3, IFIT5, IFITM1, IFITM3, IFNA1, IGFBP3, IGHD, IL13, IL15, IL16, IL4R, IL5, INPP1, INPP4B, IPCEF1, IRF5, IRF7, IRS1, ISG15, ISG20, ISL1, JADE3, JAK2, JCHAIN, KDM6A,
KPNA6, KRT1, LAG3, LAIR2, LAMP3, LARP7, LGALS3BP, LGALS9, LGALS9C, LIG3, LLGL2, LPIN2, LY6E, MAD2L1BP, MAFF, MAMLD1, MAP4K1, MCL1, MCM2, MCM5, MCM6, MICA, MICB, MIR25, MIR548N,
MKRN1, MNDA, MR1, MT1F, MT1H, MT3, MUSTN1, MX1, MX2, MYCBP2, MYD88, MYOF, MZF1, N4BP1, NCKAP1L, NCR3, NECAP1, NHERF1, NINL, NME3, NUP210, OAS1, OAS2, OASL, OCRL,
OPTN, PAFAH1B1, PDE4B, PGAP1, PGAP2, PGGT1B, PIK3C2B, PLA2G4C, PLA2G7, PLAAT4, PLSCR1, PPP2R2A, PPRC1, PRF1, PRPF40A, PSD3, PSMB9, PTGER2, PTPN7, RAB29, RAB3GAP1, RABEP1, RABEPK, RALB, RAPGEF2,
RASGRP2, RASSF2, RBCK1, RCE1, RERE, RGS2, RGS9, RHOBTB3, RIF1, RIPK1, RIPOR2, RNF10, RSAD2, SAMHD1, SAT1, SCARB2, SCO2, SDC1, SELL, SEMA5A, SERPINB8, SERPING1, SETBP1, SETX, SGSH,
SLC2A3, SLC39A8, SLC43A1, SLC5A3, SLC7A1, SMCHD1, SMG1, SNORD58A, SNORD83A, SNX19, SOCS2, SORL1, SP100, SP110, SP140, SPG11, SPINT2, SQLE, SRGAP2, SSTR5, STAT1, STX2, SUPT3H, TARBP1, TBC1D1,
TCFL5, TESK2, TFEC, TIMELESS, TIMM17A, TLK2, TLR1, TLR2, TLR3, TLR6, TMED10, TMEM187, TNFAIP2, TNFSF10, TOP2A, TRAFD1, TRAK2, TRAV10, TRGC2, TRIM14, TRIM22, TRIM26, TRMT1, TRMU, TSC22D1,
TTLL5, TUBA4A, TUBB2A, TXLNA, TYMS, UBA7, UBE2I, UBQLN2, UPF2, USP14, USP19, USP33, USPL1, UTRN, VAT1, VEGFA, VPS13D, VRK2, WARS1, WNT10B, ZC3H13, ZFYVE26, ZHX3, ZNF174, ZNF175,
ZNF91, ZSCAN9, ZWINT

Gene list: 17823660-TableS1b
Study: PMID:17823660
Link: http://genesigdb.org/genesigdb/signaturedetail.jsp?signatureId=17823660-TableS1b
